# tetrahydrobiopterin de novo biosynthesis

Organism: Homo sapiens
Source: Biocyc, Enrichment Map gene sets

Genes (3):
GCH1 PTS SPR

Identifier: PWY-5663
